# glucose transporter type 1 deficiency syndrome 1

Organism: Rattus norvegicus
Source: Alliance of Genome Resources disease annotations
Evidence codes: IEA electronic annotation

A glucose transporter type 1 deficiency syndrome characterized by infantile-onset epileptic encephalopathy associated with delayed development, acquired microcephaly, and complex movement disorders.

Associated genes (1):
- Slc2a1 (solute carrier family 2 member 1): implicated via orthology, IEA based on SLC2A1 (Hsa); IEA based on Slc2a1 (Mmu)

Identifier: DOID:0070561
Synonyms: classic glucose transporter type 1 deficiency syndrome; classic GLUT1 deficiency syndrome; classic GLUT1-DS; De Vivo disease; Encephalopathy Due To Glut1 Deficiency; GLUT1 deficiency syndrome 1
Parent terms: is a glucose transporter type 1 deficiency syndrome
